Thin fingernail
Homo sapiens, Human Phenotype Ontology gene annotations

Fingernail that appears thin when viewed on end.

Identifier: HP:0012742
Parent terms: is a Abnormal fingernail morphology; is a Thin nail

Genes with this phenotype in their diseases (2):
- MBTPS2 (membrane bound transcription factor peptidase, site 2): Ichthyosis follicularis-alopecia-photophobia syndrome (ORPHA:2273, frequent)
- RNU12 (RNA, U12 small nuclear): Craniosynostosis-anal anomalies-porokeratosis syndrome (ORPHA:85199, very frequent)
